Organism: Homo sapiens
Source: ChEA3 tissue library, osteoblast
Content: genes co-expressed with the factor in samples of this tissue

Co-expressed genes (300):
FITM1, FOXD3, ARPP21, NKX2-4, MEGF10, RP11-775A1.2, ACTA1, RP11-723C11.2, HS3ST5, PRR35, SLAIN1, EN2, TAC3, MNX1, GABRA3, CHRNG, BEND4, AVPR2, SOX8, MSTN, ACTC1, BECN2, NCAPGP2, HOXB8, ADGRA1,
MUSK, NGFR, RAPSN, KLK8, ASB5, RP1-302G2.5, VGLL2, CYP4F32P, MAGEB2, AC006548.26, AC073464.11, AP000362.1, CASP1P1, CH17-60O17.1, CH17-60O17.4, CTD-2272G21.1, CTD-2526L21.2, CTD-2587H24.4, CTD-2651B20.2, DUX4L10, DUX4L11, DUX4L14, DUX4L15, ENSAP3, FAM8A3P,
FGFR1OP2P1, GAGE12C, GAGE12D, GKN3P, HBZ, HMGB1P29, IGHV3-42, IGHV3-79, IGLV3-29, IGLV7-46, KRTAP8-2P, LA16C-349E11.1, MGAT2P1, MRPL50P1, MTCO2P4, MYCLP2, NCOR1P3, OR8S21P, PPP1R26P3, PPP1R2P5, RP1-66C13.4, RP11-1149M3.2, RP11-130N24.2, RP11-16F15.4, RP11-179A10.3,
RP11-197B12.1, RP11-294C11.11, RP11-294C11.3, RP11-300I6.5, RP11-366M4.14, RP11-408E5.4, RP11-432M8.19, RP11-544M22.3, RP11-636N17.1, RP11-983G14.2, RP4-607J2.1, RPL7P3, RPP40P2, SSR1P2, TRBV12-2, TRIM43CP, TRIM51BP, UGT1A5, UNCX, USP17L12, USP17L21, VDAC1P12, VN1R91P, MEPE, CDH15,
SHD, RP6-24A23.6, GATA5, C6orf15, IRS4, MYOD1, HOXB6, DUSP9, MYF5, MYMK, GPR179, OR10R3P, AC079987.2, RP13-26D14.2, WT1, SBK2, SFRP5, LBX1, XAGE1A, NPY5R, NKX3-2, UTS2R, MYL2, POU4F1, CHRND,
SOX21, BPIFA1, ALPK3, F13A1, ELAVL2, L1CAM, RP11-320N7.1, PAX7, CHRNA1, KCNH2, AC006022.4, AF238380.8, FAM166AP1, FGF4, FIGLA, IL6RP1, MS4A13, OR7E83P, RP11-230C9.1, RP5-1100H13.3, RP5-831C21.1, SPIC, TRIM49D1, YY1P1, TNNI1,
PRAME, TNFRSF13C, CBFA2T3, NES, CAV3, MYBPC1, MYH7, MYOG, HOXB5, MYL1, HOXB9, UTF1, MMP9, EPHA7, OR2W3, CYP4F22, NKX2-1, CTD-2195M15.1, FOLR1, NOP56P2, CIR1P2, PAGE2, KCNQ2, FLT4, NNAT,
SMYD1, ACTB, HMX1, CKM, KLHL41, OR2T8, MATK, MAGEB6, SGCA, MGAT5B, FNDC5, PRRT4, HOXB3, ELMOD1, CAMKV, LHX6, CT45A10, XIRP2, MYL11, CA2, CDX2, WNT3A, TRIM55, IGFBPL1, MAPK15,
AMH, TNNT2, ST8SIA4, GBX1, MYO18B, LRRC17, SAGE1, RP11-551L14.8, ARL14EPL, DLL1, MYBPH, SP9, TNNC1, DUX4L13, GH2, IGHVII-65-1, TCF15, DUSP13B, NRAP, RASGRF1, OR4F4, MAGEA1, ARHGAP4, GZMB, SH2B2,
MPO, HOXB4, GALNT13, JPH1, FGFR4, LAD1, TP73, BMP7, PAGE5, RP11-872D17.8, GATA4, CTD-2318O12.1, SFTA3, ILF3, MB, FAM163B, COX6A2, MAGEA2, NUP210P1, RP11-169D4.4, RPL23AP28, C19orf33, PITX3, PIK3AP1, CRPP1,
RP11-641A6.8, MYO3A, XIRP1, TNNT3, Z98941.1, HAND1, TRIM58, KLHL40, TRGV2, MAGEA4, MAGEA12, LYPD6, DOK7, RP1-85D24.1, GNAZ, PARP16, RP5-862P8.2, MYCL, INSM1, PRPH, MEIOB, HOOK1, NKX2-8, ARHGAP19, PRF1,
IGKV1OR-2, ARHGAP40, OLIG2, RP11-415I12.2, LTK, MCIDAS, AC079753.5, LMOD2, VAMP8, MSH5-SAPCD1, KCNJ4, FOXG1, RTN4R, SKP2, PRDM13, C14orf180, TRIM48, RBFOX1, VASH2, EMX1, GATM, RPRML, TBX20, TCAP, KDM3B

Transcription factor: AIRE (autoimmune regulator)
